microRNA set: Protein localization
Species: Homo sapiens
Database: miEAA, miRPathDB Reactome mature

microRNAs (10):
hsa-miR-130a-3p, hsa-miR-155-5p, hsa-miR-301a-3p, hsa-miR-301b-3p, hsa-miR-3666, hsa-miR-3938, hsa-miR-4295, hsa-miR-454-3p, hsa-miR-615-3p, hsa-miR-653-5p
